Musca domestica: curated Gene Ontology annotations
Source: UniProt-GOA
Evidence codes: EXP inferred from experiment; IDA direct assay; IMP mutant phenotype; IPI physical interaction; ISS sequence or structural similarity

benzodiazepine receptor activity (molecular function, GO:0008503)
- Rdl (Gamma-aminobutyric acid receptor subunit beta): enables, ISS

identical protein binding (molecular function, GO:0042802)
- Q25442 (BED-type domain-containing protein): enables, IPI with UniProtKB:Q25442 PMID:16041385

long-chain fatty aldehyde oxidative decarbonylase activity (molecular function, GO:0160238)
- 101887882 (Cytochrome P450 4g1-like): enables, IDA PMID:22927409

defense response to fungus (biological process, GO:0050832)
- P86696 (Antifungal protein 1): involved in, IDA PMID:19728925

female sex determination (biological process, GO:0030237)
- tra (Female-specific protein transformer): involved in, IDA PMID:19841093

female sex differentiation (biological process, GO:0046660)
- tra: involved in, IDA PMID:19841093

gamma-aminobutyric acid signaling pathway (biological process, GO:0007214)
- Rdl: involved in, ISS

male sex determination (biological process, GO:0030238)
- Mdmd (Male determiner protein Mdmd(V)): involved in, ISS; involved in, IDA PMID:28495751

male sex differentiation (biological process, GO:0046661)
- Mdmd: involved in, ISS; involved in, IDA PMID:28495751

regulation of mRNA splicing, via spliceosome (biological process, GO:0048024)
- Mdmd: involved in, ISS; involved in, IMP PMID:28495751

extracellular region (cellular component, GO:0005576)
- P86696: located in, IDA PMID:19728925

nuclear speck (cellular component, GO:0016607)
- Mdmd: located in, ISS
- ncm (Pre-mRNA-splicing factor CWC22 homolog): located in, ISS

nucleus (cellular component, GO:0005634)
- SXL (Sex-lethal homolog): located in, EXP PMID:9502729

synaptic vesicle membrane (cellular component, GO:0030672)
- Rdl: located in, ISS
